Organism: Caenorhabditis elegans
Source: WormEnrichr library Phenotypes WormBase 2018
Set type: genes associated with a phenotype

Genes (13):
eef-1A.1, glp-1, glp-4, him-14, mes-1, msh-4, nos-2, par-1, par-2, par-3, set-1, T02G5.11, xnd-1

Gene set: no germ line WBPhenotype:0000215
